# Interleukin-15 signaling

Organism: Homo sapiens
Source: Harmonizome dataset Reactome Pathways 2024
Set type: pathway
Association: protein-pathway associations from curated pathways
Measurement: association by literature curation

Genes (14):
IL2RG, JAK3, IL15RA, IL2RB, SHC1, IL15, SOS2, SOS1, GAB2, STAT5B, JAK1, STAT5A, GRB2, STAT3

Link: https://reactome.org/PathwayBrowser/#/R-HSA-8983432
